non-arteritic anterior ischemic optic neuropathy
Saccharomyces cerevisiae S288C, Alliance of Genome Resources disease annotations

An anterior ischemic optic neuropathy that is characterized by near-complete vision loss caused by acute ischemic damage to the optic nerve due to non-inflammatory small vessel disease.

Identifier: DOID:0050864
Synonyms: NAION; non-arteritic AION; non-arteritic anterior ischaemic optic neuropathy; nonarteritic anterior ischaemic optic neuropathy; nonarteritic anterior ischemic optic neuropathy
Parent terms: is a anterior ischemic optic neuropathy
Evidence codes: IEA electronic annotation

Associated genes (2):
- MET12 (methylenetetrahydrofolate reductase (NAD(P)H) MET12): implicated via orthology, IEA based on MTHFR (Hsa)
- MET13 (methylenetetrahydrofolate reductase (NAD(P)H) MET13): implicated via orthology, IEA based on MTHFR (Hsa)
